microRNA set: TRC complex (GO:0072380)
Species: Mus musculus
Database: miEAA, GO Annotations indirect mature

microRNAs (2):
- mmu-miR-30e-5p
- mmu-miR-26a-5p
